Organism: Mus musculus
Source: Alliance of Genome Resources disease annotations
Evidence codes: IEA electronic annotation

Associated genes (51):
- Spink1 (serine peptidase inhibitor, Kazal type 1): marker via orthology, IEA based on SPINK1 (Hsa)
- Hdac2 (histone deacetylase 2): marker via orthology, IEA based on HDAC2 (Hsa)
- Pik3cb (phosphatidylinositol-4,5-bisphosphate 3-kinase catalytic subunit beta): marker via orthology, IEA based on PIK3CB (Hsa)
- Erbb4 (erb-b2 receptor tyrosine kinase 4): marker via orthology, IEA based on ERBB4 (Hsa)
- Ercc2 (excision repair cross-complementing rodent repair deficiency, complementation group 2): implicated via orthology, IEA based on ERCC2 (Hsa)
- Cd44 (CD44 antigen): marker via orthology, IEA based on CD44 (Hsa) | implicated via orthology, IEA based on CD44 (Hsa)
- Flt1 (FMS-like tyrosine kinase 1): marker via orthology, IEA based on FLT1 (Hsa)
- Ctnna1 (catenin alpha 1): marker via orthology, IEA based on CTNNA1 (Hsa)
- Inha (inhibin alpha): marker via orthology, IEA based on INHA (Hsa)
- Msh2 (mutS homolog 2): marker via orthology, IEA based on MSH2 (Hsa)
- Hdac1 (histone deacetylase 1): marker via orthology, IEA based on HDAC1 (Hsa)
- Lnpep (leucyl/cystinyl aminopeptidase): marker via orthology, IEA based on LNPEP (Hsa)
- Dnmt3b (DNA methyltransferase 3B): marker via orthology, IEA based on DNMT3B (Hsa)
- Kdr (kinase insert domain protein receptor): marker via orthology, IEA based on KDR (Hsa)
- Skp2 (S-phase kinase-associated protein 2): marker via orthology, IEA based on SKP2 (Hsa)
- Kras (Kras proto-oncogene, GTPase): implicated via orthology, IEA based on KRAS (Hsa)
- St14 (suppression of tumorigenicity 14 (colon carcinoma)): marker via orthology, IEA based on ST14 (Hsa)
- Timp3 (tissue inhibitor of metalloproteinase 3): marker via orthology, IEA based on TIMP3 (Hsa)
- Tert (telomerase reverse transcriptase): marker via orthology, IEA based on TERT (Hsa)
- Phb1 (prohibitin 1): marker via orthology, IEA based on PHB1 (Hsa)
- Cdkn1a (cyclin dependent kinase inhibitor 1A): marker via orthology, IEA based on CDKN1A (Hsa) | implicated via orthology, IEA based on CDKN1A (Hsa)
- Rb1 (RB transcriptional corepressor 1): marker via orthology, IEA based on RB1 (Hsa)
- Ptgs2 (prostaglandin-endoperoxide synthase 2): marker via orthology, IEA based on PTGS2 (Hsa)
- Dnmt1 (DNA methyltransferase 1): marker via orthology, IEA based on DNMT1 (Hsa)
- Cdk4 (cyclin dependent kinase 4): marker via orthology, IEA based on CDK4 (Hsa)
- Cd46 (CD46 antigen, complement regulatory protein): marker via orthology, IEA based on CD46 (Hsa)
- Calb2 (calbindin 2): marker via orthology, IEA based on CALB2 (Hsa)
- Cdkn2a (cyclin dependent kinase inhibitor 2A): marker via orthology, IEA based on CDKN2A (Hsa)
- Bcl2 (B cell leukemia/lymphoma 2): marker via orthology, IEA based on BCL2 (Hsa)
- Pten (phosphatase and tensin homolog): implicated via orthology, IEA based on PTEN (Hsa) | marker via orthology, IEA based on PTEN (Hsa)
- Fgfr2 (fibroblast growth factor receptor 2): implicated via orthology, IEA based on FGFR2 (Hsa)
- Erbb2 (erb-b2 receptor tyrosine kinase 2): implicated via orthology, IEA based on ERBB2 (Hsa) | marker via orthology, IEA based on ERBB2 (Hsa)
- Cdk2 (cyclin dependent kinase 2): marker via orthology, IEA based on CDK2 (Hsa)
- Met (met proto-oncogene, receptor tyrosine kinase): implicated via orthology, IEA based on Met (Rno)
- Ccnd1 (cyclin D1): marker via orthology, IEA based on CCND1 (Hsa)
- Ctnnb1 (catenin beta 1): marker via orthology, IEA based on CTNNB1 (Hsa)
- Cdkn1b (cyclin dependent kinase inhibitor 1B): marker via orthology, IEA based on CDKN1B (Hsa)
- Fhit (fragile histidine triad gene): marker via orthology, IEA based on FHIT (Hsa)
- Cdkn2b (cyclin dependent kinase inhibitor 2B): implicated via orthology, IEA based on CDKN2B (Hsa) | marker via orthology, IEA based on CDKN2A (Hsa)
- Sult1a1 (sulfotransferase family 1A, phenol-preferring, member 1): implicated via orthology, IEA based on SULT1A1 (Hsa)
- Egf (epidermal growth factor): marker via orthology, IEA based on EGF (Hsa)
- Ogg1 (8-oxoguanine DNA-glycosylase 1): implicated via orthology, IEA based on OGG1 (Hsa)
- Erbb3 (erb-b2 receptor tyrosine kinase 3): marker via orthology, IEA based on ERBB3 (Hsa)
- Mapk3 (mitogen-activated protein kinase 3): implicated via orthology, IEA based on MAPK3 (Hsa)
- Igfbp3 (insulin-like growth factor binding protein 3): marker via orthology, IEA based on IGFBP3 (Hsa)
- Gsk3b (glycogen synthase kinase 3 beta): implicated via orthology, IEA based on GSK3B (Hsa)
- Amhr2 (anti-Mullerian hormone type 2 receptor): marker via orthology, IEA based on AMHR2 (Hsa)
- Mmp2 (matrix metallopeptidase 2): marker via orthology, IEA based on MMP2 (Hsa)
- Jag1 (jagged 1): marker via orthology, IEA based on JAG1 (Hsa)
- Stat3 (signal transducer and activator of transcription 3): marker via orthology, IEA based on STAT3 (Hsa)
- Trp73 (transformation related protein 73): implicated via orthology, IEA based on TP73 (Hsa)

Further genes annotated to more specific terms (157):
Adrb3, Afp, Akt2, Ang, Ang2, Ang3, Ang4, Ang5, Ang6, Angpt1, Angpt2, Apc, Apex1, Ar, Areg, Arid1a, Atm, Atp7b, Atr, Aurka, Aurkb, Axin2, Bad, Bag1, Bcl2l1,
Bet1l, Birc5, Bmp4, Braf, Brca2, Bsg, Bst2, Ca9, Casp3, Casp6, Casp7, Casp9, Ccnb1, Ccne1, Cd55, Cd55b, Cd59a, Cd59b, Cd82, Cd9, Cdc25b, Cdc25c, Cdh1, Cdh13, Cga,
Chek2, Chi3l1, Comt, Cyp19a1, Cyp1a1, Cyp1a2, Daxx, Ebag9, Eftud2, Egfr, Eno2, Erap1, Errfi1, Esr1, Fgf1, Fgf2, Fgf7, Foxo3, Ghrh, Gpx3, Grb2, H19, Hdac3, Hoxb13, Hras,
Htra2, Il10, Il1a, Inhba, Irf1, Jak1, Jun, Jup, Khdc3, Kiss1, Kit, Lta, Mapk1, Mcm4, Mcph1, Mei1, Mir152, Mlh1, Mlh3, Mmp7, Mmp8, Mmp9, Mre11a, Msh3, Msh6,
Ncoa1, Ncor2, Nkx2-1, Nlrp2, Nos3, Notch1, Notch4, Pdcd10, Pdgfra, Pdgfrb, Pgm1, Pik3cd, Pik3r1, Pold1, Pole, Prkca, Ptges, Ptgs1, Ptk2, Rad21, Rassf1, Rnf43, Rrm2, Runx1, Runx3,
Sf3b1, Sfn, Shbg, Smad2, Smad3, Smad4, Smad7, Socs2, Spag9, Sparc, Spp1, Stk11, Sult1e1, Tes, Tesl1, Tff1, Tgfbr3, Timp1, Timp2, Timp4, Tnfrsf1a, Tnfrsf1b, Top6bl, Trp53, Tsg101,
Tymp, Ugt1a1, Wif1, Wnt2, Wnt4, Wnt5a, Wt1

Disease: endometrial disease
A uterine disease that is located in the endometrium.
Identifier: DOID:1005
Synonyms: endometrial diseases
Parent terms: is a uterine disease
Child terms with annotated genes: endometrial hyperplasia (11); endometritis (5); Endometrial Neoplasms (177)
